# Hypomagnesemia 2 renal

Organism: Homo sapiens
Source: Enrichr library Rare Diseases GeneRIF Gene Lists
Set type: genes associated with a disease
Resource: https://www.ncbi.nlm.nih.gov/gene/about-generif

Genes (15):
CAV1, KCNJ16, KCNJ10, CASR, GATA3, CLDN19, CLDN16, TRPM6, SLC12A3, PCBD1, FXYD2, ATP1A1, HNF1B, CNNM2, KCNA1
